Organism: Homo sapiens
Source: Enrichr library Rummagene signatures
Set type: gene sets mined from supplementary tables of open-access papers
Resource: https://rummagene.com/

Labelled up (83):
HSP90AA4P SUN2 YWHAZ EHD1 FBL CKAP5 PSPC1 LYZ CUL3 NAT10 TJP2 PAICS SRC POLR2B CUL1 HK3 TLN2 PRPF6 LAMA2 ACTN1 MCM7 PGM1 PFKP PSMA1 GALM
RANGAP1 PABPC3 AGL TLN1 TNPO1 HSPG2 HSPA8 NID1 HSP90AA1 PSMD9 RRP9 SMC3 DDX3X AP2M1 LAMB2 ALDOA EIF3H TWF1 UBQLN2 DDB1 RPS7 ACSL5 LAMA5 RCC2 PABPC1
GRB2 TOP2B EIF4A3 FLNC HSP90AB3P GPS1 PSMC2 PSMB7 NUCLEOLIN HSPH1 NUP160 PSMD11 SNTB1 SHMT2 SFPQ PRPF8 DPYSL2 ETF1 PRKG1 HSP90AB1 IMPDH2 CUL2 EEF1B2 PFAS CNOT1
UTRN COPS7B CD44 EFTUD2 ITGAM AP2B1 NECAP2 SMARCA5

Set: PMC5292683-srep42053-s4.xls-Up-regulated Network-Node1
Study: PMC5292683
